Set: Serine-isocitrate lyase pathway WP390
Species: Saccharomyces cerevisiae
Database: YeastEnrichr library WikiPathways 2018
Set type: genes taking part in a curated pathway

Genes (17):
GPM3, CIT2, MDH1, CIT3, ERR3, ENO2, MDH2, ENO1, ICL1, GPM1, SHM1, ACO1, MDH3, ACO2, ERR1, ERR2, SHM2
